Relations of Homo sapiens GPATCH3 in MSigDB transcription factor motif sets, through Pathway Commons

GPATCH3 has its expression controlled by SREBF1.